Organism: Homo sapiens
Source: DisGeNET, curated associations
Class: Disease or Syndrome

Associated genes (40):
- DNAJB2 (DnaJ heat shock protein family (Hsp40) member B2): score 0.32; GENOMICS_ENGLAND; 1 papers
- KIF5A (kinesin family member 5A): score 0.31; GENOMICS_ENGLAND; 0 papers
- NTRK1 (neurotrophic receptor tyrosine kinase 1): score 0.31; GENOMICS_ENGLAND; 1 papers
- ALDH3A2 (aldehyde dehydrogenase 3 family member A2): score 0.30; GENOMICS_ENGLAND; 0 papers
- ATM (ATM serine/threonine kinase): score 0.30; GENOMICS_ENGLAND; 0 papers
- ATP7A (ATPase copper transporting alpha): score 0.30; GENOMICS_ENGLAND; 1 papers
- CACNB4 (calcium voltage-gated channel auxiliary subunit beta 4): score 0.30; GENOMICS_ENGLAND; 0 papers
- FGF14 (fibroblast growth factor 14): score 0.30; GENOMICS_ENGLAND; 0 papers
- FXN (frataxin): score 0.30; GENOMICS_ENGLAND; 0 papers
- ITPR1 (inositol 1,4,5-trisphosphate receptor type 1): score 0.30; GENOMICS_ENGLAND; 0 papers
- KCNA1 (potassium voltage-gated channel subfamily A member 1): score 0.30; GENOMICS_ENGLAND; 0 papers
- KCNC3 (potassium voltage-gated channel subfamily C member 3): score 0.30; GENOMICS_ENGLAND; 0 papers
- L1CAM (L1 cell adhesion molecule): score 0.30; GENOMICS_ENGLAND; 0 papers
- MRE11 (MRE11 double strand break repair nuclease): score 0.30; GENOMICS_ENGLAND; 0 papers
- MTTP (microsomal triglyceride transfer protein): score 0.30; GENOMICS_ENGLAND; 1 papers
- PEX7 (peroxisomal biogenesis factor 7): score 0.30; GENOMICS_ENGLAND; 0 papers
- PHYH (phytanoyl-CoA 2-hydroxylase): score 0.30; GENOMICS_ENGLAND; 0 papers
- PLP1 (proteolipid protein 1): score 0.30; GENOMICS_ENGLAND; 0 papers
- PRKCG (protein kinase C gamma): score 0.30; GENOMICS_ENGLAND; 1 papers
- SCN9A (sodium voltage-gated channel alpha subunit 9): score 0.30; GENOMICS_ENGLAND; 1 papers
- SLC1A3 (solute carrier family 1 member 3): score 0.30; GENOMICS_ENGLAND; 0 papers
- SPAST (spastin): score 0.30; GENOMICS_ENGLAND; 1 papers
- SPG7 (SPG7 matrix AAA peptidase subunit, paraplegin): score 0.30; GENOMICS_ENGLAND; 0 papers
- SPTBN2 (spectrin beta, non-erythrocytic 2): score 0.30; GENOMICS_ENGLAND; 1 papers
- TTPA (alpha tocopherol transfer protein): score 0.30; GENOMICS_ENGLAND; 0 papers
- WASHC5 (WASH complex subunit 5): score 0.30; GENOMICS_ENGLAND; 1 papers
- PNPLA6 (patatin like domain 6, lysophospholipase): score 0.30; GENOMICS_ENGLAND; 1 papers
- SPART (spartin): score 0.30; GENOMICS_ENGLAND; 0 papers
- ZFYVE26 (zinc finger FYVE-type containing 26): score 0.30; GENOMICS_ENGLAND; 0 papers
- SACS (sacsin molecular chaperone): score 0.30; GENOMICS_ENGLAND; 0 papers
- SPG21 (SPG21 abhydrolase domain containing, maspardin): score 0.30; GENOMICS_ENGLAND; 0 papers
- APTX (aprataxin): score 0.30; GENOMICS_ENGLAND; 1 papers
- TDP1 (tyrosyl-DNA phosphodiesterase 1): score 0.30; GENOMICS_ENGLAND; 1 papers
- TWNK (twinkle mtDNA helicase): score 0.30; GENOMICS_ENGLAND; 0 papers
- COQ8A (coenzyme Q8A): score 0.30; GENOMICS_ENGLAND; 0 papers
- SIL1 (SIL1 nucleotide exchange factor): score 0.30; GENOMICS_ENGLAND; 0 papers
- SPG11 (SPG11 vesicle trafficking associated, spatacsin): score 0.30; GENOMICS_ENGLAND; 1 papers
- ZFYVE27 (zinc finger FYVE-type containing 27): score 0.30; GENOMICS_ENGLAND; 0 papers
- NIPA1 (NIPA magnesium transporter 1): score 0.30; GENOMICS_ENGLAND; 2 papers
- TTBK2 (tau tubulin kinase 2): score 0.30; GENOMICS_ENGLAND; 0 papers

Disease: Inherited neuropathies
UMLS: C0598589
